FOS (Fos proto-oncogene, AP-1 transcription factor subunit)
Homo sapiens, ChEA3 tissue library, circulatory

Content: genes co-expressed with the factor in samples of this tissue

Co-expressed genes (300):
HSPE1P4, NR4A2, HSPA6, BCL2A1, FCER1G, FTLP5, NFKBIA, NACA3P, ICAM4, CD83, HCAR2, CCR5, CD8A, CA2, C1QA, IGHVII-30-43, CH17-8C20.5, CCL4, CCL3, HLA-DMA, APOC1, GADD45B, TYROBP, RPS23P8, HSPE1P3,
TIMM8BP2, IGSF6, CCDC152, RSRC2, RP11-12A2.1, CXCL2, AIF1, MAP3K8, GMFG, CCL20, TRBC1, TREM2, HLA-DPB1, MMP9, ID2, AC006978.6, LCK, CALHM6, EGR1, HLA-DRB1, CCL3L3, FOLR2, MTND1P23, SLAMF7, PILRA,
FOSB, CCL4L2, MS4A4A, HCAR3, SLAMF1, HES1, BIRC3, CHURC1-FNTB, RP11-251G23.2, KLRB1, PLEK, HLA-DRB3, LY86, FTLP8, FTLP15, TNFSF14, RPS27P27, MAP1LC3B2, AQP9, NRBF2P3, CD300LB, NCF4, XCL2, MTCO2P2, FTLP2,
CTD-2062F14.2, G0S2, THEMIS, ZNF267, OTOA, KLF10, CD3D, AC092933.4, CAMTA1, CXCL3, CD52, GCHFR, AK6, RP11-34P1.2, FTLP17, CPVL, CTB-63M22.1, HSPA1A, HEY1, HLA-DRB5, RP11-40C6.2, RP11-422P24.9, TMEM26, SAT1, RPL5P28,
LY96, SNX10, PSMC1P5, RP11-368J21.3, TRAC, IL2RG, CTD-2370N5.3, MOGAT1, TRAT1, CTSS, GADD45G, RP11-435P24.2, SPP1, GCNA, ZFP36, DNAJB1, RP11-74C1.2, DUSP2, ATF3, HCST, PRDM1, CCL5, LCP2, FTLP14, H3-3B,
IL23A, SDS, CCRL2, SIGLEC7, MTCO1P40, CRYBB1, APOE, COX17P1, ZFP91-CNTF, RPL3P4, CD80, GPR183, KMO, PLA2G7, RPL36AL, EAF2, B2M, SELENOK, IL2RA, CTD-2027G2.1, MNDA, IGFLR1, TRGC2, KRTAP3-2, RP11-157G21.2,
CD58, SLC25A53, AC109638.1, ATP5F1EP2, NDUFB2, RP11-692N5.2, ATP5PF, ATP5MGP7, TMEM176B, CAGE1, GPR132, RP11-794C22.2, AP000687.1, JAML, TRGC1, HMGB1P21, HLA-DRA, ARC, LRRC69, RP11-686D22.10, GNLY, UTS2, RPLP1P11, CLLU1-AS1, OSM,
FTLP3, CD300LF, RPS7P3, HLA-DQB1, BTG1, CD53, HIGD1B, IER5, UBBP4, RP11-30B1.1, ZNHIT1P1, TLR5, GZMB, CD96, IFI30, AL691477.1, RP11-561B11.1, TRAV6, PCDHGA10, RP11-294J22.5, UNCX, COXFA4L3, RP4-591B8.2, GZMH, CLDND1,
RP11-361A23.2, AURKC, ZCCHC10, TRBV20-1, SEMA4A, RGS17P1, RP11-465B22.3, IL2RB, PLAUR, CST7, NKG7, ZNG1B, RP5-837J1.1, JUN, EOMES, RPS2P1, GGTA1P, PIK3R5, MRNIP, FTL, HLA-DRB7, TXNP3, ABHD3, ITGB2, WTAP,
PAIP2, ALOX5AP, CD8B, CCL18, TM4SF19-DYNLT2B, CD74, CCL3L1, ST18, TASL, CHCHD2P4, ZFAND2A, RP11-283C24.2, CTD-3148I10.9, ELOC, GEM, AC007881.4, GPR65, PYHIN1, ITGAM, CD48, APBB1IP, APOC1P1, CCNL1, AQP3, KLF4,
UQCR10, RBMX2P3, CEP19, NBPF9, DUSP1, VCPKMT, HSPE1P1, ATP6V0D2, CWC25, CHIT1, RHCG, SLIRP, SLC4A10, RP11-758G22.1, TXN, GPR84, DPYS, TRDC, SPHAR, MTCYBP4, LILRB4, NAPSB, PKD2L2, AC074019.2, LAMTOR5,
DLX5, CCDC110, FAM177A1P1, HEXIM1, HMGB1P3, VRTN, RPL7P51, COX17, IBSP, TMEM70, FAM170B, AMD1P2, MED4, AC004813.1, RP11-452N17.1, CXCL8, ALOX5, MS4A6A, RPS18P9, HES5, ABCB5, FGD3, MYLIP, CCNHP1, ATP5MK
